# diffuse idiopathic skeletal hyperostosis

Organism: Mus musculus
Source: Rat Genome Database disease ontology annotations
Evidence codes: IAGP association of genotype and phenotype

A calcinosis that is the calcification or a bony hardening of ligaments in areas where they attach to your spine.

Genes annotated directly (1):
- Slc29a1 (solute carrier family 29 (nucleoside transporters), member 1): IAGP from MouseDO

Identifier: DOID:6652
Synonyms: ankylosing vertebral hyperostosis with tylosis; DISH; disseminated idiopathic skeletal hyperostosis; Forestier's Disease; Forestier disease; Forestier Rotes disease
Parent terms: is a calcinosis; is a hyperostosis; is a Spinal Osteophytosis
